Set: PMC11092636__F3
Species: Homo sapiens
Database: Harmonizome dataset PFOCR Pathway Figure Associations 2024
Description: Exercise activates the EGFR/insulin signaling (Pathway Figure Optical Character Recognition, )
Study: PMC11092636
Link: https://pfocr.wikipathways.org/figures/PMC11092636__F3.html
Set type: pathway
Association: protein-pathway associations extracted from figures in published literature
Measurement: association by literature curation

Genes (28):
- AKT2 (AKT serine/threonine kinase 2)
- APP (amyloid beta precursor protein)
- CA1 (carbonic anhydrase 1)
- CA3 (carbonic anhydrase 3)
- CRK (CRK proto-oncogene, adaptor protein)
- GYS1 (glycogen synthase 1)
- INSR (insulin receptor)
- MAP2K1 (mitogen-activated protein kinase kinase 1)
- MAP2K4 (mitogen-activated protein kinase kinase 4)
- MAP2K5 (mitogen-activated protein kinase kinase 5)
- MAP3K12 (mitogen-activated protein kinase kinase kinase 12)
- MAP3K14 (mitogen-activated protein kinase kinase kinase 14)
- MAPK10 (mitogen-activated protein kinase 10)
- MAPK14 (mitogen-activated protein kinase 14)
- MTOR (mechanistic target of rapamycin kinase)
- PRKCA (protein kinase C alpha)
- PRKCD (protein kinase C delta)
- PRKCZ (protein kinase C zeta)
- PTEN (phosphatase and tensin homolog)
- PTPN11 (protein tyrosine phosphatase non-receptor type 11)
- RAPGEF1 (Rap guanine nucleotide exchange factor 1)
- RHOQ (ras homolog family member Q)
- SHC3 (SHC adaptor protein 3)
- SNAP25 (synaptosome associated protein 25)
- SORBS1 (sorbin and SH3 domain containing 1)
- STXBP1 (syntaxin binding protein 1)
- TBC1D4 (TBC1 domain family member 4)
- TSC2 (TSC complex subunit 2)
